RIPK3 (receptor interacting serine/threonine kinase 3)
Homo sapiens, KEA3, PhosD.All library

Content: substrates predicted by PhosD

Predicted substrates (258):
ABL1, ACTN1, ACTN4, ACVR2A, AIF1L, AIRE, ALK, ARHGAP9, ARHGEF2, ARHGEF7, ARRB1, ARRB2, ASAP1, ATM, AXL, BARD1, BCR, BIRC2, BIRC3, BLK, BLNK, BRAF, BRCA1, BTK, BUB1B,
CAND1, CAPN1, CAPN2, CBL, CBLB, CD19, CD33, CDK1, CDK3, CDK6, CDKL2, CDKN2A, CHUK, CILK1, CRK, CRKL, CSF1R, CSK, CSNK1A1, CTNNB1, CTNND1, DAPK1, DAPK3, DAXX, DCC,
DGCR8, DHX9, DICER1, DYRK1B, ECT2, EGFR, EIF2AK2, ENAH, EPHA2, EPHA8, EPHB1, EPOR, ERBB2, F10, F3, FCGR1A, FCGR2B, FGFR2, FGR, FLNA, FLT1, FLT3, FN1, FRS2, FYN,
GAB1, GAB2, GRAP2, GRB10, GRB2, GRK5, GSK3B, HCK, HDAC6, HIPK1, HIPK2, HLCS, HMGB1, IFNAR1, IFRD1, IGF1R, IKBKB, IL7R, ILF3, INPP5D, INPPL1, INSR, IRS1, ITK, ITSN1,
ITSN2, JAK1, KDR, KIT, KLK3, KPNA4, KSR1, KSR2, LCK, LCP2, LIFR, LRIG1, LTK, LYN, MAP2K1, MAP2K2, MAP2K4, MAP3K1, MAP3K10, MAP3K11, MAP3K3, MAP3K5, MAP3K7, MAPK1, MAPK12,
MAPK14, MAPK3, MAPK8, MAPK9, MAPKAPK2, MAPKAPK5, MET, MKNK1, MKNK2, MLKL, MMP9, MPRIP, MST1, MST1R, MTPN, MYL12A, MYL6, MYL6B, NCK1, NCK2, NEK2, NFKBIA, NOC3L, NOTCH1, NOTCH3,
NSD3, NTRK1, NTRK3, OSTF1, PAK2, PDGFRA, PDGFRB, PECAM1, PIK3CA, PIK3CB, PIK3R1, PIK3R2, PLAT, PLAU, PLCB1, PLCG1, PLG, PLK3, PML, PPP1R12A, PRKCA, PRKCD, PRKCE, PRKCQ, PRKCZ,
PRKDC, PRKRA, PTK2, PTK2B, PTPN11, PTPN6, PTPRB, PTPRG, PTPRJ, PTPRK, PTPRO, RAD18, RAF1, RAI14, RBBP6, RELB, RET, RIPK1, RIPK3, RNF2, RPS6KA1, RPS6KA2, RPS6KA3, RPS6KA4, RPS6KB1,
RPTOR, RYK, S100A10, SH2B2, SH2D1A, SH2D3C, SH3BP2, SHANK3, SHC1, SLA, SLA2, SOS1, SPARC, SPTA1, SPTAN1, SPTBN1, SQSTM1, SRC, STAP2, STAT1, STAT3, STAT5A, STAT5B, STAU1, STAU2,
STRBP, STUB1, SYK, TARBP2, TEK, TGFBR2, TNIK, TNKS2, TNS4, TOLLIP, TP53, TP63, TP73, TRAF2, TRAF3, TRAF4, TRAF5, TRAF6, TRIM21, TRIM27, TRIM8, TRPV1, TSC2, TYK2, UBASH3A,
UBASH3B, VAV1, VAV2, WAS, XIAP, YES1, ZAP70, ZDHHC17
